Organism: Homo sapiens
Source: Harmonizome dataset TargetScan Predicted Nonconserved microRNA Targets
Set type: microRNA
Association: target gene-microRNA associations predicted using nonconserved miRNA seed sequences
Measurement: association by computational motif search

Genes (384):
PIK3CG, MME, SYAP1, SLC41A3, TIGD3, SOS2, RGS18, ZNF45, MS4A6A, NUDT9, MMP20, KLHDC1, NET1, GEM, MUC15, TTC9C, FUS, KLHL4, MINAR1, ST6GALNAC3, DLAT, HNRNPK, GPR180, SLC4A7, WDSUB1,
NUDCD2, FRG2C, NMT2, RPL13A, EHF, CPS1, PDK3, ZNF816-ZNF321P, MBD4, SAA2, SMARCE1, TARP, FGFBP2, FRG2, BAG5, TMPRSS15, B3GLCT, VEZF1, ETNPPL, SPATS2L, ZNF184, NMD3, NOD2, POU6F2, ZCCHC8,
TASOR, KIAA0586, LOC100533997, BHMT2, MAGEA5P, COL4A5, SPAM1, TMSB4XP8, RAPGEF6, EPHA5, FAM91A1, ZNF577, JRKL, ACP3, GOPC, TMSB4X, ANXA5, ERBIN, PDLIM5, CENPBD1P, CAMLG, ZBED2, MYLK3, NRP1, FAM133B,
DIDO1, ZNF471, SERPINB9, ZDHHC11, ARSJ, RP2, NEK9, PCSK6, CAMKMT, LILRB2, QSER1, PHF3, DENND1B, SFRP4, ZNF420, HFM1, ATP2A2, EXOC5, ALDH8A1, GAPVD1, FGFR2, DMRT1, TMPRSS11A, GPR45, LONP1,
ZFYVE16, DMXL1, FBXL12, SCN7A, ZNF619, EPSTI1, NRG1, PRB4, TRIP13, TNFAIP1, GOLGA6C, CTDSPL2, OSTM1, PLEKHA8, COMMD2, TSTD2, PEX5L, SIGLEC8, G3BP1, C15orf40, SH2D5, ARL4A, PDK4, FAM171B, DCTN6,
SPIN4, DPYD, ZNF397, RNF207, MAGOHB, PHAX, C8orf34, KIF13A, SNRPD1, SNX21, DCAF4L2, NFXL1, MCFD2, SIMC1, AFG2A, CXCL9, XRN1, IL22, SHISA2, ZNF460, PRB1, NUFIP1, ZC3H7A, KCND2, MANEA,
GCM2, GUF1, ZFPM2, MAGEE2, RO60, MTHFS, ATP11A, PPP1R2, ARHGEF12, ZNF501, PTER, MCM9, CHORDC1, ROCK2, PEG3, WFDC13, HMMR, ABHD6, SCAF11, LAMP2, PRKACB, CCDC152, SEMA3C, AHCTF1, PHLDB2,
AK3, CFAP44, ZNF658, PAK1, TIGD6, ST20-MTHFS, SYT15, PRH2, GORAB, CXADR, CCNDBP1, MID1, PARP11, ACOX3, ESYT2, GLYATL3, MECOM, ETFBKMT, CCSER2, MUCL1, TRAPPC8, ERI2, ZMYM2, CHST4, AGPAT3,
RC3H1, CIB1, ZNF569, ICE2, TRIM66, RNF34, SOCS5, SPOPL, SLC39A3, PLEKHF2, UBL4A, USF3, HRNR, SLC7A14, GIT2, DPY19L2, FAM13A, HADHB, PTPDC1, TMED3, RBM17, SNX16, IRX6, DNAJB4, CDC42SE2,
HECW2, CYP4V2, GDPD1, SMURF2, SRI, FBXL3, PYROXD1, ABCG2, CD44, SOCS6, TTC7B, IMPG2, CPNE3, ZNF665, TVP23C, TVP23B, ATP11AUN, TWSG1, COMMD6, CEMIP2, TMEM183A, CARF, FHIP1A, SETX, CEP170,
CDC40, TFR2, OLFM4, KBTBD2, UBE2V1, CNST, DNAH17, PEDS1-UBE2V1, JCHAIN, TAF1, ZNF654, C5orf15, ANKRD1, DHX40, CSE1L, ADAM12, KBTBD3, ARL5B, RAMAC, LMBRD2, MRPL47, MFHAS1, NONO, OOSP2, POFUT1,
DLG1, ABCD4, PM20D1, RFT1, AMER2, ZXDA, TRIM25, BORCS6, SERPINE2, SRBD1, PLAA, KLF4, CT62, JAK1, CRBN, ATRNL1, MKRN2OS, CTAGE1, STX11, CDH9, ULK3, UNC5D, SHC4, DUSP11, AFF3,
VCPKMT, CSN1S1, VAX1, FAM227B, RANBP6, LIMS1, PIM2, DEK, PPM1K, CYP19A1, RTKN2, GDI2, PRKACA, PICALM, JPH1, PEAR1, RFTN1, PPP4R3B, CFAP91, LTBP2, HMGN3, MCC, IGF2BP1, SLC16A4, TKTL2,
TRA2A, NCAM1, UGT1A1, CDV3, MLLT11, SLCO4C1, ATAD2, UGT1A10, UGT1A3, PCDHB4, UGT1A8, QPCT, UGT1A9, UGT1A4, ODR4, SEC62, UGT1A5, UGT1A6, UVSSA, UGT1A7, CYP1B1, ANKRD36, SP100, PLCB4, SLC9A4,
CPT2, ATP6V1C2, NRG2, OPA1, STEAP2, MED31, OTUD1, BMP2K, LRRC1, ANXA10, TMTC3, UNC13C, RTN1, ZNF22, CLGN, CDC27, CNOT8, CLSTN3, CCDC34, CFAP263, SMC6, DRAM2, FHDC1, CHAMP1, SERPINA11,
AGMAT, PXDN, KIF3B, VIP, ODF2, CIMAP1A, IFNLR1, PARD3B, CSF2RB

Gene list: hsa-miR-3920
Link: http://www.targetscan.org/cgi-bin/targetscan/vert_70/targetscan.cgi?mirg=hsa-miR-3920
